gga-miR-1680-5p
Gallus gallus, miRDB v6.0

Method: targets predicted by MirTarget, scored from 50 to 100; a score above 80 is most likely real

Predicted targets, score 80 to 90 (81):
ADGRD2, AGA, ANKRD13C, APELA, APIP, BANP, BDNF, BEND4, BRD9, CAPN10, CDC14B, CDS2, CHTOP, CNP, COX20, CRHBP, CSNK1G1, CUL2, DDI2, DDX6, DENND2D, DGKH, EPHB2, EPYC, F12,
FADS1, G2E3, HAO2, HIPK2, IGSF9B, INIP, IPCEF1, JARID2, KBTBD11, KCND3, KIAA1549, KIF1B, LHX6, LOC424740, MAP2K5, MAP6, NXPH1, PBX1, PDAP1, PFN2, POU2F1, PPM1L, PREX2, PRIMPOL, PTMA,
PUM2, QKI, RAB11FIP3, RAB33B, RALGAPB, RBFOX2, RFKL, RFLNA, RNF10, SF3B3, SNX29, SOCS6, SPIA4, SPOPL, SRD5A2, SRSF1, TFAP2A, TMEM106C, TMEM161B, TNFAIP1, TNS1, TRAPPC11, TTR, TUSC5, UBN1,
USP7, VILL, WDFY1, WDR81, WSCD2, ZNF280D

Predicted targets, score 90 to 100 (26):
ASH1L ATRN C4BPS CCDC93 CNBP COPS7B DLL4 ERBB4 ETV1 FAM3C FBXO44 GABRA4 MBIP MGAT3 MTMR3 PLCG2 PLN PPP1R19L PRRG4 SGK3 SLC2A13 SLC4A8 SRPX2 TASP1 TRAF3
TRIB2

Transcript models since retired from RefSeq, score 80 or more (67):
NM_204907, XM_003643274, XM_004938087, XM_004940362, XM_004943257, XM_004945080, XM_004947552, XM_004948161, XM_004949235, XM_015275300, XM_015275533, XM_015275846, XM_015277145, XM_015277146, XM_015278302, XM_015278493, XM_015281155, XM_015281161, XM_015281171, XM_015283379, XM_015283496, XM_015283541, XM_015284687, XM_015284688, XM_015284689,
XM_015284690, XM_015285179, XM_015285185, XM_015285194, XM_015286014, XM_015286149, XM_015286151, XM_015286154, XM_015286260, XM_015287364, XM_015287962, XM_015287979, XM_015288009, XM_015288046, XM_015288060, XM_015288062, XM_015288065, XM_015288075, XM_015288085, XM_015288859, XM_015291525, XM_015292957, XM_015292959, XM_015292960, XM_015292961,
XM_015293747, XM_015294302, XM_015294390, XM_015296014, XM_015297292, XM_015298004, XM_015298559, XM_015298875, XM_015298876, XM_015298877, XM_015298878, XM_015300383, XM_015300384, XM_414166, XM_415178, XM_416661, XM_422275
